GO term: endosome to lysosome transport of low-density lipoprotein particle
Species: Rattus norvegicus
Database: Gene Ontology annotations
Description: The directed movement of low-density lipoprotein particle from endosomes to lysosomes.
Identifier: GO:0090117
Synonyms: endosome to lysosome transport of LDL
Parent terms: is a endosome to lysosome transport; is a vesicle-mediated cholesterol transport
Aspect: biological process
Evidence codes: IEA electronic annotation; ISO sequence orthology; ISS sequence or structural similarity

Genes annotated directly (2):
- Arl8b (ARF like GTPase 8B): involved in, ISS; IEA; ISO
- Tpcn2 (two pore segment channel 2): involved in, IEA; ISO
